Organism: Homo sapiens
Source: DisGeNET, all sources
Class: Disease or Syndrome

Score 0.3 or more (1):
NKX2-5

Score 0.1 to 0.3 (7):
ENSA MGAT4A MYH7B PKD1L2 SYNPR HULC C16orf95

Disease: HYPOPLASTIC LEFT HEART SYNDROME 2
UMLS: C3280795
